mitochondrial respiratory chain complex iii
Homo sapiens, Harmonizome dataset COMPARTMENTS Curated Protein Localization Evidence Scores

A protein complex located in the mitochondrial inner membrane that forms part of the mitochondrial respiratory chain. Contains about 10 polypeptide subunits including four redox centers: cytochrome b/b6, cytochrome c1 and an 2Fe-2S cluster. Catalyzes the oxidation of ubiquinol by oxidized cytochrome c1. (Gene Ontology, GO_0005750)

Set type: cellular component
Association: protein-cellular component associations by integrating evidence from manual literature curation
Measurement: association by literature curation

Genes (7):
BCS1L, UQCR10, UQCRH, UQCRB, UQCRFS1, UQCRC2, UQCRC1
